GO term: antiviral innate immune response
Species: Danio rerio
Database: Gene Ontology annotations
Description: A defense response against viruses mediated through an innate immune response. An innate immune response is mediated by germline encoded components that directly recognize components of potential pathogens.
Identifier: GO:0140374
Parent terms: is a innate immune response; is a defense response to virus
Aspect: biological process
Evidence codes: IBA biological aspect of ancestor; IDA direct assay; IEA electronic annotation; IMP mutant phenotype; ISS sequence or structural similarity

Genes annotated directly (9):
- dhx15 (DEAH-box helicase 15): involved in, IEA
- fbxo3 (F-box protein 3): acts upstream of or within, IMP PMID:32859728
- ifnu (class II cytokine, IFN-u): involved in, IMP PMID:35194032
- ism1 (isthmin 1): acts upstream of or within, IDA PMID:34302859
- otud6b (OTU deubiquitinase 6B): acts upstream of or within, IMP PMID:34183367
- prmt2 (protein arginine methyltransferase 2): acts upstream of or within, IMP PMID:34654690
- rbm47 (RNA binding motif protein 47): acts upstream of or within negative effect, IMP PMID:32859727
- serinc5 (serine incorporator 5): involved in, ISS
- sirt7 (sirtuin 7): acts upstream of or within, IMP PMID:34799424

Genes annotated directly: involved in, IBA (5):
ifit12 ifit11 zdhhc11 zdhhc1 ifit15
